Disease: MPTP Poisoning
Species: Homo sapiens
Database: Rat Genome Database disease ontology annotations
Description: A condition caused by the neurotoxin MPTP which causes selective destruction of nigrostriatal dopaminergic neurons. Clinical features include irreversible parkinsonian signs including rigidity and bradykinesia (PARKINSON DISEASE, SECONDARY). MPTP toxicity is also used as an animal model for the study of PARKINSON DISEASE. (Adams et al., Principles of Neurology, 6th ed, p1072; Neurology 1986 Feb;36(2):250-8)
Identifier: DOID:9006854
Synonyms: MPTP Induced Degeneration of the Striatum; MPTP Induced Parkinsonism; MPTP Neurotoxicity Syndrome; MPTP Neurotoxicity Syndromes; Poisoning, 1-Methyl-4-phenyl-1,2,3,6-tetrahydropyridine
Parent terms: is a secondary Parkinson disease; is a toxic encephalopathy
Evidence codes: EXP inferred from experiment

Genes annotated directly (3):
- AQP9 (aquaporin 9): EXP from CTD PMID:29566083
- IL17A (interleukin 17A): EXP from CTD PMID:31351185
- INS (insulin): EXP from CTD PMID:26364587
